Organism: Candida albicans SC5314
Source: Gene Ontology annotations
Aspect: biological process
Evidence codes: IBA biological aspect of ancestor; IEA electronic annotation; IMP mutant phenotype

Genes annotated directly (1):
- ARF1 (Arf1p): acts upstream of or within, IMP PMID:29603662 | involved in, IBA

Genes annotated directly: acts upstream of or within, IEA (48):
- APL1
- APL2 (Apl2p)
- APL4 (Apl4p)
- APL5 (Apl5p)
- APM1 (Apm1p)
- APM4 (Apm4p)
- APS3 (Aps3p)
- CAALFM_C100320WA (retromer subunit)
- CAALFM_C102240WA (karyopherin beta)
- CAALFM_C107590CA (uncharacterized protein)
- CAALFM_C107690CA (importin-alpha export receptor)
- CAALFM_C111800CA (uncharacterized protein)
- CAALFM_C202410WA (uncharacterized protein)
- CAALFM_C202720WA (uncharacterized protein)
- CAALFM_C203410WA (uncharacterized protein)
- CAALFM_C302080WA (uncharacterized protein)
- CAALFM_C306750WA (translocon subunit)
- CAALFM_C400410WA (uncharacterized protein)
- CAALFM_C403560WA (uncharacterized protein)
- CAALFM_C406650WA (sorting nexin 1)
- CAALFM_C600430CA (uncharacterized protein)
- CAALFM_C602720CA (uncharacterized protein)
- CAALFM_C603520CA (uncharacterized protein)
- CAALFM_C700340CA (uncharacterized protein)
- CAALFM_C701660CA (uncharacterized protein)
- CAALFM_CR01490CA (Arf family guanine nucleotide exchange factor)
- CHC1 (clathrin heavy chain)
- CLC1 (Clc1p)
- GGA2 (phosphatidylinositol 4-phosphate-binding protein)
- KAP120 (Kap120p)
- MTR10 (Mtr10p)
- NMD5 (Nmd5p)
- PEP3 (tethering complex subunit)
- PGA63 (Pga63p)
- SAR1 (Arf family GTPase)
- SEC15 (Rab GTPase-binding exocyst subunit)
- SEC21 (coatomer subunit gamma)
- SEC23 (GTPase-activating protein)
- SEC24 (COPII subunit)
- SEC26 (coatomer subunit beta)
- SEC34
- SRP101 (Signal recognition particle receptor subunit alpha)
- TOM20 (Tom20p)
- TOM22 (Tom22p)
- VPS16 (tethering complex subunit)
- VPS35 (retromer subunit)
- VPS41 (Vps41p)
- VTI1 (v-SNARE protein)

Genes annotated directly: acts upstream of or within, IEA | involved in, IBA (11):
CAALFM_C100660CA, CAALFM_C301720CA, CAALFM_C504150CA, CAALFM_CR01350CA, PEP12, PEP8, SEC27, SSO2, TLG2, USO1, VPS17

Genes annotated directly: involved in, IBA (23):
VAM3 CAALFM_C205290CA YPT1 VPS33 RIC1 YPT53 ERV25 CAALFM_C600240CA CAALFM_C406810CA ERP5 ARL3 CAALFM_C603300CA EMP24 CAALFM_C209930WA ARF3 SYN8 SEC1 ARF2 CAALFM_CR06520CA YPT52 ARL1 CAALFM_CR05900WA CAALFM_CR03600CA

Further genes annotated to more specific terms (99):
TIM44, SNF7, CAALFM_CR03960CA, CAALFM_C201220WA, PAM16, CAALFM_C505460CA, LKH1, NTF2, NUP84, SRP54, CAALFM_C403850WA, VPS2, CAALFM_C700790WA, VPS24, NUP85, VPS27, PAM18, VPS23, CAALFM_C405810WA, CAALFM_C400320CA, TIM50, PEX13, STU2, PEX1, PEX3,
TIM23, HSE1, VPS4, SSH1, CAALFM_C500150CA, PDR6, TIM21, CAALFM_CR05310WA, VPS20, NUP60, VPS15, POM152, MDJ2, NSP1, MON2, VPS22, ENT3, CAALFM_C403930CA, CAALFM_C204730WA, CAALFM_C108110WA, VPS36, MGE1, CAALFM_CR08330WA, CAALFM_C602020CA, VPS28,
PEX14, GSP1, TOM40, SEC61, NUP188, CAALFM_C105630CA, PEX19, ATG9, CAALFM_C504960WA, CAALFM_C205530CA, CAALFM_C205270WA, SEC62, NUP82, PEX7, CRM1, CAALFM_C100460WA, CAALFM_C402920WA, UBC13, VPS1, APE2, CAALFM_C205220CA, CAALFM_C105660CA, CAALFM_CR02610CA, TIM17, TOM7,
PEX12, RSP5, CAALFM_C404440WA, SEC13, KIC1, PEX5, FMP28, CAALFM_C306440WA, CAALFM_C206620WA, CSU57, PAM17, NUP159, PEX4, CAALFM_C500350CA, KAR2, DJP1, CAALFM_C405180CA, PEX6, BRO1, VPS21, PEX2, CAALFM_C503550WA, TOM70, PEP1

GO term: intracellular protein transport
The directed movement of proteins in a cell, including the movement of proteins between specific compartments or structures within a cell, such as organelles of a eukaryotic cell.
Identifier: GO:0006886
Parent terms: is a protein transport; is a intracellular transport; part of intracellular protein localization
Child terms with annotated genes: protein import into nucleus (32); protein export from nucleus (6); protein targeting to vacuole (27); endocytosed protein transport to vacuole (1); protein transport to vacuole involved in ubiquitin-dependent protein catabolic process via the multivesicular body sorting pathway (14); protein import into peroxisome membrane (2); intracellular protein transmembrane transport (40); protein transport along microtubule (1); endosome to plasma membrane protein transport (7)
